positive regulation of RNA polymerase II transcription preinitiation complex assembly
Rattus norvegicus, Gene Ontology annotations

Any process that activates or increases the frequency, rate or extent of RNA polymerase II transcriptional preinitiation complex assembly.

Identifier: GO:0045899
Synonyms: positive regulation of RNA polymerase II transcriptional pre-initiation complex assembly; positive regulation of RNA polymerase II transcriptional pre-initiation complex biosynthesis; positive regulation of RNA polymerase II transcriptional preinitiation complex assembly; positive regulation of RNA polymerase II transcriptional preinitiation complex formation; up regulation of RNA polymerase II transcriptional preinitiation complex assembly; up-regulation of RNA polymerase II transcriptional preinitiation complex assembly
Parent terms: is a positive regulation of protein-containing complex assembly; is a regulation of RNA polymerase II transcription preinitiation complex assembly; is a positive regulation of transcription initiation by RNA polymerase II
Regulates: positively regulates RNA polymerase II preinitiation complex assembly
Aspect: biological process
Evidence codes: IBA biological aspect of ancestor; IDA direct assay; IMP mutant phenotype; ISO sequence orthology

Genes annotated directly (7):
- Tp53 (tumor protein p53): involved in, ISO
- Ikzf1 (IKAROS family zinc finger 1): acts upstream of or within, ISO
- Cand1 (cullin-associated and neddylation-dissociated 1): involved in, IDA PMID:10567521
- Sub1 (SUB1 regulator of transcription): involved in, IBA
- Creb1 (cAMP responsive element binding protein 1): involved in, IMP PMID:16891311
- Wnt10b (Wnt family member 10B): acts upstream of or within, ISO
- Ahr (aryl hydrocarbon receptor): acts upstream of or within, ISO
